# positive regulation of mismatch repair

Organism: Sus scrofa
Source: Gene Ontology annotations
Aspect: biological process
Evidence codes: IEA electronic annotation

Any process that activates or increases the frequency, rate or extent of mismatch repair.

Genes annotated directly (2):
- HDAC10 (histone deacetylase 10): involved in, IEA
- PRKCG (protein kinase C gamma): involved in, IEA

Identifier: GO:0032425
Synonyms: up regulation of mismatch repair; up-regulation of mismatch repair; upregulation of mismatch repair
Parent terms: is a regulation of mismatch repair; is a positive regulation of DNA repair
Regulates: positively regulates mismatch repair
